aggressive periodontitis 1
Rattus norvegicus, Rat Genome Database disease ontology annotations

A periodontitis that has material basis in homozygous mutation in the CTSC gene on chromosome 11q14.

Identifier: DOID:0061237
Synonyms: juvenile periodontitis; PDON1; prepubertal periodontitis
Parent terms: is a aggressive periodontitis
Evidence codes: ISO sequence orthology

Genes annotated directly (1):
- Ctsc (cathepsin C): ISO from OMIM; ISO from ClinVar PMID:10581027
